Disease: Ehlers-Danlos syndrome musculocontractural type 2
Species: Homo sapiens
Database: Rat Genome Database disease ontology annotations
Description: An Ehlers-Danlos syndrome that is characterized by progressive multisystem fragility-related manifestations, including joint dislocations and deformities; skin hyperextensibility, bruisability, and fragility, with recurrent large subcutaneous hematomas; cardiac valvular, respiratory, gastrointestinal, and ophthalmologic complications; and myopathy, featuring muscle hypoplasia, muscle weakness, and an abnormal muscle fiber pattern in histology in adulthood, resulting in gross motor developmental delay and that has material basis in homozygous mutation in the DSE gene on chromosome 6q22.
Identifier: DOID:0080737
Synonyms: DSE-RELATED CONDITION; EDSMC2
Parent terms: is a autosomal recessive disease; is a arthrogryposis multiplex congenita; is a clubfoot; is a Ehlers-Danlos syndrome; is a Adducted Thumbs Syndrome
Evidence codes: IAGP association of genotype and phenotype

Genes annotated directly (1):
- DSE (dermatan sulfate epimerase): IAGP from ClinVar; IAGP from OMIM; IAGP from ClinVar PMID:16199547; 4 more
